Organism: Caenorhabditis elegans
Source: Gene Ontology annotations
Aspect: molecular function
Evidence codes: IBA biological aspect of ancestor; IEA electronic annotation

Genes annotated directly (2):
- bgal-1: enables, IEA; IBA
- bgal-2 (Glycoside hydrolase 35 catalytic domain-containing protein): enables, IEA; IBA

GO term: beta-galactosidase activity
Catalysis of the hydrolysis of terminal, non-reducing beta-D-galactose residues in beta-D-galactosides.
Identifier: GO:0004565
Parent terms: is a galactosidase activity
